Organism: Homo sapiens
Source: Enrichr library Rummagene transcription factors
Set type: gene sets mined from supplementary tables of open-access papers
Resource: https://rummagene.com/

Genes (306):
ABCA1, ABCB1, ACACB, ACTA2, ACTG2, ADAM10, ADORA1, ADORA2A, ADORA3, ADRA2B, AHR, AKR1C1, AKR1C2, AKR1C3, AKR1C4, AKT1, ALB, ALDH1A1, ALDH1A2, ALDH1A3, ALOX15, ALOX5AP, ALPL, ANXA1, ANXA2,
ANXA2P2, APP, AQP7, AQP7B, AQP7P3, AQP9, AR, ARID4A, ARL6IP5, AURKA, AURKB, AVPR1A, BACE1, BAX, BCL2, BCL2A1, BCL2L1, BGLAP, BIRC5, BMP4, BRD2, BRD3, BRD4, BTG2, C3,
CA1, CA2, CA4, CA7, CASP3, CASP7, CASP9, CAT, CCL2, CCN2, CCND1, CCND3, CCNE1, CD1D, CD38, CD44, CDH1, CDK2, CDK4, CDKN1A, CDKN1B, CEBPA, CEBPB, CEBPE, CHAT,
CHEK2, CHRM1, CHUK, CNR1, CNR2, COL1A1, COL1A2, COL2A1, COL4A2, CRABP2, CREB1, CSH1, CSH2, CSHL1, CSNK1D, CTNNB1, CXCL12, CXCR3, CYP19A1, CYP1A1, CYP1B1, CYP24A1, CYP26A1, CYP26B1, CYP26C1,
CYP7A1, DAND5, DHCR7, DHRS3, DHRS9, DNM1, DRD2, EGFR, EPHX1, EPHX2, ESR1, ESR2, F2R, F3, FAS, FASN, FBF1, FBN2, FGF2, FGF8, FN1, FOLR2, FOLR3, FOS, FOXA1,
FZR1, GATA6, GFAP, GH1, GH2, GLYAT, GRM2, GSK3B, HBEGF, HDAC1, HDAC4, HDAC6, HGF, HMOX1, HOXA1, HPGD, HPSE, HSD11B1, HSD11B2, HTR2B, ICAM1, ICMT, ID2, IDH1, IFIT3,
IFNB1, IFNG, IGF1, IGF2, IGFBP3, IKBKB, IL10, IL12B, IL1B, IL2, IL4, IL6, INHBA, INS, IRF1, ITGAL, ITGAM, ITGB2, IVL, JUN, KRT10, KRT18, KRT19, KRT7, KRT8,
LRAT, LTB4R, LY6E, MAP2, MAP2K1, MAP2K2, MAP4K4, MAPK1, MAPK11, MAPK14, MAPK3, MAPT, MCL1, MDM2, MEIS1, MEIS2, MEOX1, METAP2, MEX3D, MGAT5, MGLL, MMP2, MMP9, MPO, MTNR1A,
MTNR1B, NANOS2, NCOA3, NFE2L2, NOS2, NPHS1, NR1H2, NR1H3, NR1I3, NR2C1, NR6A1, NRL, PARP1, PCK1, PDCD4, PDPK1, PDPK2P, PFKFB3, PIM1, PIM3, PLA2G1B, PLA2G2A, PLAT, PML, POU5F1,
POU5F1B, PPARG, PRKCA, PRKCB, PRKCE, PTGS1, PTGS2, PTPN1, PYGL, RARB, RARG, RB1, RBP1, RBP4, RELA, RET, RETN, RHOB, ROCK1, ROCK2, RORA, RORB, RORC, RPE65, RPS6KA5,
RXRA, RXRB, RXRG, S100A8, S100A9, S1PR1, S1PR3, SERPINF1, SGK1, SGPP1, SHBG, SHH, SIGMAR1, SLC5A5, SLC6A2, SMAD2, SMAD3, SOX9, SP1, SPI1, SPP1, SRD5A1, SRD5A2, STAT1, STRA8,
SUMO1, TBXA2R, TBXAS1, TERT, TFRC, TGFB1, TGFB2, TGFB3, TGFBR2, TGM1, TGM2, TH, THBD, TIMM9, TNC, TNF, TNFRSF10A, TNFRSF10B, TNFRSF10C, TNFRSF10D, TNFSF10, TOP2A, TP53, TSPOAP1, TUBB3,
UCP1, VDR, VEGFA, VIM, WT1, ZMYND8

Gene list: PMC9171494-Table 4.XLSX-drug-RARA RARA
Study: PMC9171494
